Organism: Bos taurus
Source: Gene Ontology annotations
Aspect: molecular function
Evidence codes: IBA biological aspect of ancestor; IEA electronic annotation

Genes annotated directly (1):
- AASDHPPT (aminoadipate-semialdehyde dehydrogenase-phosphopantetheinyl transferase): enables, IEA; IBA

GO term: holo-[acyl-carrier-protein] synthase activity
Catalysis of the reaction: CoA + substrate-serine = adenosine 3',5'-bisphosphate + substrate-serine-4'-phosphopantetheine. The transfer of the 4'-phosphopantetheine (Ppant) co-factor from coenzyme A to the hydroxyl side chain of the serine residue of acyl- or peptidyl-carrier protein (ACP or PCP) to convert them from the apo to the holo form.
Identifier: GO:0008897
Synonyms: 4'-phosphopantetheinyltransferase activity; alpha-aminoadipate reductase phosphopantetheinyl transferase activity; phosphopantetheinyltransferase activity
Parent terms: is a phosphotransferase activity, for other substituted phosphate groups
